Set: cofactor transport (GO:0051181)
Species: Drosophila melanogaster
Database: FlyEnrichr library GO Biological Process 2018
Set type: genes annotated to a Gene Ontology biological process

Genes (9):
- ABCB7 (ATP binding cassette subfamily B member 7)
- CG4995 (uncharacterized protein)
- CG5646 (uncharacterized protein)
- CG8026 (uncharacterized protein)
- colt (congested-like trachea)
- Hmt-1 (Heavy metal tolerance factor 1)
- MME1 (Mitochondrial Magnesium Exporter 1)
- Tpc1 (Thiamine pyrophosphate carrier protein 1)
- Tpc2 (Thiamine pyrophosphate carrier protein 2)
